Bloch-Sulzberger syndrome
Caenorhabditis elegans, Alliance of Genome Resources disease annotations

A genodermatosis occurring mostly in females and characterized by skin changes in three phases - vesiculobullous, verrucous papillomatous, and macular melanodermic. Hyperpigmentation is bizarre and irregular. Sixty percent of patients have abnormalities of eyes, teeth, central nervous system, and skin appendages.

Identifier: DOID:12305
Synonyms: Bloch-Siemens-Sulzberger syndrome; Bloch-Siemens syndrome; incontinentia pigmenti; incontinentia pigmenti, familial male-lethal type; Incontinentia pigmenti syndrome; incontinentia pigmenti, type II
Parent terms: is a pigmentation disease; is a Skin Abnormalities; is a Genetic Skin Diseases; is a Multiple Abnormalities
Evidence codes: IEA electronic annotation

Associated genes (1):
- hsd-1 (3beta-hydroxysteroid dehydrogenase/Delta(5)-Delta(4) isomerase 1): implicated via orthology, IEA based on Nsdhl (Mmu)
